Notch binding
Caenorhabditis elegans, Gene Ontology annotations

Binding to a Notch (N) protein, a surface receptor.

Identifier: GO:0005112
Synonyms: N binding; Notch receptor binding
Parent terms: is a signaling receptor binding
Aspect: molecular function
Evidence codes: IBA biological aspect of ancestor; IEA electronic annotation; IPI physical interaction

Genes annotated directly (6):
- alx-1 (Apoptosis-linked gene 2-interacting protein X 1): enables, IPI with lin-12 PMID:16236769
- dsl-1 (Delta-like protein dsl-1): enables, IPI with lin-12 PMID:18700817; IEA; IBA
- lag-1 (Suppressor of hairless protein homolog): enables, IPI with lin-12 PMID:15297877; IPI with lin-12 PMID:16530045; IPI with lin-12 PMID:18381292; IPI with glp-1 PMID:9003776
- lag-2 (Protein lag-2): enables, IPI with lin-12 PMID:18700817; IEA; IBA
- osm-11 (Notch ligand osm-11): enables, IPI with lin-12 PMID:18700817; IBA
- sel-8 (Protein lag-3): enables, IPI with lin-12 PMID:16530045

Genes annotated directly: enables, IBA (14):
- apx-1 (Anterior pharynx in excess protein 1;Delta-like protein;EGF-like domain-containing protein)
- arg-1 (Delta-like protein)
- C02B10.3 (EGF-like domain-containing protein C02B10.3)
- dos-1 (Delta and osm-11 homolog protein 1)
- dos-3 (Delta and OSM-11-like)
- dsl-4 (Delta-like protein)
- eat-20 (Abnormal pharyngeal pumping eat-20)
- F55H12.3 (CUB domain-containing protein)
- gly-11 (Putative polypeptide N-acetylgalactosaminyltransferase 11)
- gly-8 (putative N-acetylgalactosaminyltransferase 8)
- kola-2 (EGF-like domain-containing protein)
- lin-12 (lin-12/Notch intracellular domain)
- osm-7 (uncharacterized protein)
- T25F10.3 (EGF-like domain-containing protein)

Genes annotated directly: enables, IEA; IBA (7):
dsl-6 dsl-5 Y41D4B.6 cpg-24 dsl-3 dsl-2 dsl-7
